Organism: Sus scrofa
Source: Gene Ontology annotations
Aspect: molecular function
Evidence codes: IBA biological aspect of ancestor; IEA electronic annotation

Genes annotated directly: enables, IBA (11):
- ANKIB1 (ankyrin repeat and IBR domain containing 1)
- RNF14 (ring finger protein 14)
- RNF144A (ring finger protein 144A)
- RNF144B (ring finger protein 144B)
- RNF19A (ring finger protein 19A, RBR E3 ubiquitin protein ligase)
- RNF19B (ring finger protein 19B)
- RNF217 (ring finger protein 217)
- SIAH2 (siah E3 ubiquitin protein ligase 2)
- SIAH3 (siah E3 ubiquitin protein ligase family member 3)
- TOLLIP (toll interacting protein)
- UBE3D (ubiquitin protein ligase E3D)

Genes annotated directly: enables, IEA (7):
- AUP1 (AUP1 lipid droplet regulating VLDL assembly factor)
- MARCHF6 (membrane associated ring-CH-type finger 6)
- PPARA (peroxisome proliferator activated receptor alpha)
- RNF125 (ring finger protein 125)
- TRAF6 (TNF receptor associated factor 6)
- TRIM72 (tripartite motif containing 72)
- ZMYM2 (zinc finger MYM-type containing 2)

Genes annotated directly: enables, IBA; IEA (4):
- ARIH1 (ariadne RBR E3 ubiquitin protein ligase 1)
- ARIH2 (ariadne RBR E3 ubiquitin protein ligase 2)
- MARCHF7 (membrane associated ring-CH-type finger 7)
- RNF180 (ring finger protein 180)

GO term: ubiquitin conjugating enzyme binding
Binding to a ubiquitin conjugating enzyme, any of the E2 proteins.
Identifier: GO:0031624
Parent terms: is a ubiquitin-like protein conjugating enzyme binding
